Progressive Neurological Conditions (part 15 of 15)
Homo sapiens, PanelApp Australia gene panels (green: diagnostic grade; amber: borderline; red: low evidence)

Parent terms: is a Neurology and neurodevelopmental disorders

Genes on the panel, continued:
- TTR: green, (monoallelic; Amyloidosis, hereditary, transthyretin-related, MIM# 105210) PMID:20301373; (monoallelic; Hereditary amyloidosis; Amyloidosis, hereditary, transthyretin-related, 105210) PMID:14640030 PMID:26800456; (monoallelic; Amyloidosis, hereditary, transthyretin-related MIM#105210; Cardiomyopathy) PMID:20301373 PMID:8071954 | red, (monoallelic; Amyloidosis, hereditary, transthyretin-related, MIM# 105210) PMID:8960746
- TUBA1A (tubulin alpha 1a): green, (monoallelic; Lissencephaly 3, MIM# 611603) | red, (monoallelic; Lissencephaly 3, 611603) PMID:21403111
- TUBA4A (tubulin alpha 4a): green, (monoallelic; Spastic ataxia 11, autosomal dominant, MIM# 621226) PMID:38884572 PMID:37418012; (monoallelic; Amyotrophic lateral sclerosis 22 with or without frontotemporal dementia, MIM# 616208) PMID:25374358 PMID:28069311; (monoallelic; Hereditary ataxia MONDO:0100309, TUBA4A-related) PMID:38884572 PMID:37418012; (monoallelic; Amyotrophic lateral sclerosis 22 with or without frontotemporal dementia, MIM# 616208) PMID:25374358 PMID:25893256
- TUBA8: red, (biallelic; Cortical dysplasia, complex, with other brain malformations 8, MIM#613180) PMID:31481326 PMID:19896110
- TUBB: green, (monoallelic; Cortical dysplasia, complex, with other brain malformations 6, MIM# 615771) PMID:23246003 PMID:32085672
- TUBB2A: green, (monoallelic; Cortical dysplasia, complex, with other brain malformations 5, MIM#615763) PMID:24702957 PMID:25326637 | red, (monoallelic; ?progressive spastic ataxia syndrome resembling sacsinopathy; Complex cortical dysplasia with other brain malformations 5, 615763) PMID:29547997 PMID:32203252
- TUBB2B: green, (monoallelic; Cortical dysplasia, complex, with other brain malformations 7, MIM# 610031) PMID:19465910 PMID:22333901
- TUBB3: green, (monoallelic; Fibrosis of extraocular muscles, congenital, 3A (MIM#600638); Neuropathy) PMID:20074521 PMID:34652576; (monoallelic; Cortical dysplasia, complex, with other brain malformations 1, MIM# 614039) PMID:20829227 PMID:25059107
- TUBB4A: green, (monoallelic; Leukodystrophy, hypomyelinating, 6, 612438; Dystonia 4, 128101, Hypomyelinating leukodystrophy 6, 612438); (monoallelic; Leukodystrophy, hypomyelinating, 6, OMIM # 612438) PMID:24850488 PMID:23582646; (monoallelic; hereditary whispering dysphonia; Dystonia 4, torsion, autosomal dominant, 128101) PMID:23424103 PMID:23595291; (monoallelic; Leukodystrophy, hypomyelinating, 6, MIM#	612438) PMID:23582646 PMID:24850488; 1 more | red, (monoallelic)
- TUBG1: green, (monoallelic; Cortical dysplasia, complex, with other brain malformations 4, MIM# 615412) PMID:23603762 PMID:31086189
- TUBGCP2: green, (biallelic; Pachygyria, microcephaly, developmental delay, and dysmorphic facies, with or without seizures, OMIM # 618737) PMID:31630790
- TUBGCP6: green, (biallelic; Microcephaly and chorioretinopathy, autosomal recessive, 1 - 251270; Epilepsy) PMID:22279524 PMID:33453472
- TUFM: green, (biallelic; Combined oxidative phosphorylation deficiency 4, OMIM #610678; MONDO:0012534) PMID:28132884 PMID:26741492; (biallelic; Combined oxidative phosphorylation deficiency 4, MIM# 610678; Mitochondrial Leukoencephalopathy) PMID:28132884 PMID:26741492
- TUSC3: green, (biallelic; Mental retardation, autosomal recessive 7, MIM# 611093, MONDO:0012615; TUSC3-CDG (Disorders of protein N-glycosylation)) PMID:18452889 PMID:18455129
- TWNK: green, (both monoallelic and biallelic; Mitochondrial DNA depletion syndrome 7, 271245; Ataxia Neuropathy Spectrum Disorders, Dominant); (both monoallelic and biallelic; Perrault syndrome (MIM#616138); Progressive external ophthalmoplegia with mitochondrial DNA deletions, autosomal dominant 3, MIM# 609286) PMID:25254289 PMID:25355836; (both monoallelic and biallelic; Mitochondrial DNA depletion syndrome 7 (hepatocerebral type) 271245; Perrault syndrome 5 616138) PMID:32234020 PMID:18593709; (monoallelic; Progressive external ophthalmoplegia with mitochondrial DNA deletions, autosomal dominant 3 MIM#609286) PMID:24076137 PMID:22949510; 2 more | amber, (both monoallelic and biallelic; Mitochondrial DNA depletion syndrome 7 (hepatocerebral type), MIM# 271245) PMID:31455269 PMID:19353676
- TXN2: amber, (biallelic; Combined oxidative phosphorylation deficiency 29, MIM# 616811) PMID:26626369 PMID:12529397
- TXNIP: amber, (biallelic; Metabolic disease MONDO:0005066, TXNIP-related) PMID:41116060 PMID:30755400
- TYMP: green, (biallelic; Mitochondrial DNA depletion syndrome 1 (MNGIE type); HMSN); (biallelic; Mitochondrial DNA depletion syndrome 1 (MNGIE type); Mitochondrial Leukoencephalopathy); (biallelic; Mitochondrial DNA depletion syndrome 1 (MNGIE type), MIM# 603041) PMID:9924029 PMID:14757860 | red, (biallelic; Mitochondrial DNA depletion syndrome 5 (encephalomyopathic with or without methylmalonic aciduria) 612073) PMID:24199812
- TYROBP: green, (biallelic; Polycystic lipomembranous osteodysplasia with sclerosing leukoencephalopathy 1, 221770); (biallelic; Polycystic lipomembranous osteodysplasia with sclerosing leukoencephalopathy 1 (MIM#221770)) PMID:20301376; (biallelic; Polycystic lipomembranous osteodysplasia with sclerosing leukoencephalopathy 1, MIM#	221770) PMID:30242731 PMID:11402114
- U2AF2 (U2 small nuclear RNA auxiliary factor 2): green, (monoallelic; Developmental delay, dysmorphic facies, and brain anomalies, MIM# 620535) PMID:34112922 PMID:37092751 | red, (monoallelic; Developmental delay, dysmorphic facies, and brain anomalies, MIM# 620535) PMID:34112922 PMID:37092751
- UBA1: green, (x-linked; dHMN/dSMA; Spinal muscular atrophy, X-linked 2, MIM# 301830) PMID:18179898 PMID:32181232 | red, (x-linked; Spinal muscular atrophy, X-linked 2, infantile, MIM# 301830) PMID:18179898 PMID:32181232
- UBA5: green, (biallelic; Epileptic encephalopathy, early infantile, 44 (MIM#617132)) PMID:28965491 PMID:27545674 | amber, (biallelic; ?Autosomal recessive spinocerebellar ataxia 24, 617133; Early infantile epileptic encephalopathy 44, 617132) PMID:26872069 PMID:29902590; (biallelic; Hypomyelinating neuropathy) PMID:32179706 PMID:26872069
- UBAP1: green, (monoallelic; Childhood-onset hereditary spastic paraplegia; Spastic paraplegia 80, autosomal dominant	618418) PMID:31696996
- UBAP2L: green, (monoallelic; Neurodevelopmental disorder with impaired language, behavioral abnormalities, and dysmorphic facies, MIM# 620494; Delayed speech and language development) PMID:35977029
- UBE2A: green, (x-linked; Intellectual developmental disorder, X-linked syndromic, Nascimento type 300860) PMID:24053514 PMID:16909393
- UBE3A: green, (monoallelic; Angelman syndrome, MIM#105830) PMID:30842224
- UBQLN2: green, (x-linked; Amyotrophic lateral sclerosis 15, with or without frontotemporal dementia (MIM#300857)) PMID:20301623 PMID:31319884; (x-linked; Amyotrophic lateral sclerosis type 15 (MONDO:0010459; MIM#300857)) PMID:20301623 PMID:21857683
- UBQLN4: amber, (monoallelic; Amyotrophic lateral sclerosis) PMID:28463112 PMID:30804504
- UBR4: amber, (monoallelic; ?Episodic ataxia; Episodic ataxia type 8, 616055) PMID:29062094 PMID:23982692
- UBR5: green, (monoallelic; Neurodevelopmental disorder with speech delay and behavioral abnormalities, MIM# 621372) PMID:39721588
- UBR7: green, (biallelic; Li-Campeau syndrome, MIM# 619189; Intellectual disability) PMID:33340455
- UBTF: green, (monoallelic; Neurodegeneration, childhood-onset, with brain atrophy, MIM# 617672; Parkinsonism) PMID:29300972; (monoallelic; Neurodegeneration, childhood-onset, with brain atrophy, MIM# 617672; MONDO:0044701) PMID:29300972; (monoallelic; Neurodegeneration, childhood-onset, with brain atrophy, MIM# 617672; MONDO:0044701) PMID:28777933 PMID:29300972 | amber, (monoallelic; Neurodegeneration, childhood-onset, with brain atrophy MIM#617672)
- UCHL1 (ubiquitin C-terminal hydrolase L1): green, (both monoallelic and biallelic; Spastic paraplegia 79A, autosomal dominant, MIM# 620221; Spastic paraplegia 79, autosomal recessive, 615491) PMID:23359680 PMID:3340629; (both monoallelic and biallelic; Spastic paraplegia 79, autosomal recessive, MIM#615491; Neurodegenerative disease, MONDO:0005559, UCHL1-related) PMID:28007905 PMID:23359680; (monoallelic; Neurodegenerative disease, MONDO:0005559, UCHL1-related) PMID:35986737 | red, (unknown)
- UFM1: green, (biallelic; Leukodystrophy, hypomyelinating, 14, MIM# 617899) PMID:28931644 PMID:29868776; (biallelic; Leukodystrophy, hypomyelinating, 14 617899) PMID:29868776
- UFSP2: green, (biallelic; Developmental and epileptic encephalopathy 106, MIM# 620028; Abnormal muscle tone) PMID:33473208
- UGDH: green, (biallelic; Epileptic encephalopathy, early infantile, 84 - MIM #618792) PMID:32001716
- UGGT1: green, (biallelic; Congenital disorder of glycosylation, type IICC, MIM# 621381); (biallelic; Congenital disorder of glycosylation, type IICC, MIM# 621381) PMID:40267907
- UGP2: green, (biallelic; Epileptic encephalopathy; intellectual disability) PMID:31820119
- UGT1A1: green, (biallelic; Bilirubin UDP-glucuronosyltransferase 1 deficiency (Disorders of bile acid metabolism and transport); Crigler-Najjar syndrome, type I 218800)
- UMPS: green, (biallelic; Orotic aciduria - 258900; Epilepsy) PMID:25757096 PMID:33489760; (biallelic; Orotic aciduria, MIM#	258900)
- UNC13A: green, (both monoallelic and biallelic; Neurodevelopmental disorder with speech delay, movement abnormalities, and seizures, MIM# 621456; Neurodevelopmental disorder with hypotonia, epilepsy, and abse) PMID:27648472 PMID:28192369; (monoallelic; Neurodevelopmental disorder with speech delay, movement abnormalities, and seizures, MIM# 621456) PMID:27648472 PMID:28192369
- UNC13B: red, (both monoallelic and biallelic; Epilepsy) PMID:33876820
- UNC13D (unc-13 homolog D): red, (biallelic; Hemophagocytic lymphohistiocytosis, familial, 3 608898)
- UNC45B: green, (biallelic; Myofibrillar myopathy 11 (MIM#619178)) PMID:33217308 PMID:31852522
- UNC79: green, (monoallelic; Neurodevelopmental disorder (MONDO:0700092), UNC79-related)
- UNC80: green, (biallelic; Hypotonia, infantile, with psychomotor retardation and characteristic facies 2, MIM# 616801; MONDO:0014777) PMID:26708751 PMID:26708753 | amber, (biallelic; Hypotonia, infantile, with psychomotor retardation and characteristic facies 2) PMID:27513830 | red, (biallelic; Hypotonia, infantile, with psychomotor retardation and characteristic facies 2, MIM# 616801; MONDO:0014777) PMID:26545877
- UPB1: green, (biallelic; Beta-ureidopropionase deficiency, MIM#	613161) PMID:27604308 PMID:24526388
- UQCC2: green, (biallelic; Mitochondrial complex III deficiency, nuclear type 7 - MIM#615824) PMID:24385928 PMID:28804536
- UQCC3: amber, (biallelic; Mitochondrial complex III deficiency, nuclear type 9, MIM# 616111) PMID:25008109 PMID:28804536
- UQCRB: green, (biallelic; Mitochondrial complex III deficiency, nuclear type 3, MIM# 615158) PMID:23281071 PMID:28275242
- UQCRC1: amber, (monoallelic; Parkinsonism with polyneuropathy, MIM# 619279) PMID:33141179 PMID:33248804
- UQCRC2: green, (biallelic; Mitochondrial complex III deficiency, nuclear type 5, MIM# 615160) PMID:28275242 PMID:23281071
- UQCRFS1: green, (biallelic; Mitochondrial Complex III deficiency; lactic acidosis) PMID:31883641
- UQCRH: amber, (biallelic; Mitochondrial complex III deficiency, nuclear type 11, MIM#620137) PMID:34750991
- UQCRQ: amber, (biallelic; Mitochondrial complex III deficiency, nuclear type 4, MIM# 615159) PMID:18439546
- UROC1: amber, (biallelic; Urocanase deficiency, MIM#276880) PMID:19304569 PMID:30619714
- USP18: green, (biallelic; Pseudo-TORCH syndrome 2, MIM#617397) PMID:12833411 PMID:27325888; (biallelic; Pseudo-TORCH syndrome 2, MIM# 617397) PMID:31940699 PMID:27325888
- USP25: red, (monoallelic; {Epilepsy, idiopathic generalized, susceptibility to, 19} MIM#621064) PMID:38875478
- USP8: amber, (biallelic; Complicated hereditary spastic paraplegia) PMID:24482476
- VAC14: green, (biallelic; Striatonigral degeneration, childhood-onset, MIM# 617054; Dystonia) PMID:28502045; (biallelic; Striatonigral degeneration, childhood-onset 617054)
- VAMP1: amber, (monoallelic; Spastic ataxia 1, autosomal dominant, MIM#	108600) PMID:22958904; (monoallelic; Autosomal dominant spastic ataxia 1, 108600; Spastic ataxia 1, autosomal dominant, 108600) PMID:22958904
- VAMP2: green, (monoallelic; Neurodevelopmental disorder with hypotonia and autistic features with or without hyperkinetic movements 618760; Dystonia) PMID:30929742; (monoallelic; Neurodevelopmental disorder with hypotonia and autistic features with or without hyperkinetic movements	618760; Cortical visual impairment) PMID:30929742
- VAPB: green, (monoallelic; Adult proximal spinal muscular atrophy, autosomal dominant; dHMN/dSMA) PMID:15372378 PMID:32162544; (monoallelic; Spinal muscular atrophy, late-onset, Finkel type (MIM# 182980); Amyotrophic lateral sclerosis 8) PMID:20301623 PMID:15372378 | red, (unknown; Amyotrophic lateral sclerosis 8 MIM#608627; Spinal muscular atrophy, late-onset, Finkel type MIM#182980)
- VARS1: green, (biallelic; Neurodevelopmental disorder with microcephaly, seizures, and cortical atrophy; OMIM #617802) PMID:30755616 PMID:30755602
- VARS2: green, (biallelic; Combined oxidative phosphorylation deficiency 20; OMIM #615917) PMID:24827421 PMID:25058219; (biallelic; Combined oxidative phosphorylation deficiency 20, 615917; Epilepsy) PMID:27502409 PMID:29137650 | red, (biallelic; Combined oxidative phosphorylation deficiency 20, MIM# 615917) PMID:29314548
- VCP: green, (monoallelic; Inclusion body myopathy with early-onset Paget disease and frontotemporal dementia 1 167320); (monoallelic; Inclusion body myopathy with early-onset Paget disease and frontotemporal dementia 1 (MIM#167320); Frontotemporal dementia and/or amyotrophic lateral sclerosis ) PMID:15034582 PMID:30103325; (monoallelic; Charcot-Marie-Tooth disease, type 2Y, MIM# 616687) PMID:25125609 PMID:25878907; (monoallelic; inclusion body myopathy with Paget disease of bone and frontotemporal dementia MONDO:0000507; Disorders of mitochondrial protein quality control) PMID:29884839 PMID:35273561; 2 more
- VIPAS39: green, (biallelic; Arthrogryposis, renal dysfunction, and cholestasis 2, MIM#	613404) PMID:22753090 PMID:26808426
- VLDLR: green, (biallelic; Cerebellar ataxia, mental retardation and dysequilibirum syndrome 1, 224050; Cerebellar hypoplasia and mental retardation with or without quadrupedal locomotion) | amber, (biallelic; Cerebellar hypoplasia and mental retardation with or without quadrupedal locomotion 1, MIM#224050) PMID:16174313 PMID:18326629
- VMA12: green, (biallelic; Congenital disorder of glycosylation, type IIp	MIM# 616829) PMID:26833330 PMID:29321044
- VMA21: green, (x-linked; Myopathy, X-linked, with excessive autophagy (MIM#310440)) PMID:27916343 PMID:25809233
- VMA22: green, (biallelic; Congenital disorder of glycosylation, type IIo (MIM# 	616828)) PMID:26833332
- VPS11: green, (biallelic; Leukodystrophy, hypomyelinating, 12, MIM#616683) PMID:27120463 PMID:26307567 | red, (biallelic; Dystonia 32, MIM# 619637; Dystonia, adult-onset) PMID:33452836
- VPS13A: green, (biallelic; chorea-acanthocytosis MONDO:0008695) PMID:20301561 PMID:37636221; (biallelic; Choreoacanthocytosis MIM#200150) PMID:26813249 PMID:30140251; (biallelic; chorea-acanthocytosis MONDO:0008695) PMID:33652783 PMID:20301561; (biallelic; complex parkinsonism; Choreoacanthocytosis 200150); 1 more
- VPS13C: green, (biallelic; Early-onset Parkinson disease-23, MIM# 616840) PMID:26942284; (biallelic; autosomal recessive early-onset Parkinson disease 23	MONDO:0014796) PMID:33579389 PMID:37330543; (biallelic; Parkinson disease 23, autosomal recessive, early onset MIM#616840) PMID:26942284 PMID:30452786
- VPS13D: green, (biallelic; Spinocerebellar ataxia, autosomal recessive 4, MIM#	607317) PMID:29604224 PMID:29518281; (biallelic; Spinocerebellar ataxia, autosomal recessive 4, MIM# 607317) PMID:29604224 PMID:29518281
- VPS16: green, (biallelic; mucopolysaccharidosis-like disorder, VPS16-related MONDO#0100365) PMID:33938619 PMID:34013567; (monoallelic; Dystonia 30, MIM#619291) PMID:32808683
- VPS33A: green, (biallelic; Mucopolysaccharidosis-plus syndrome (MIM#617303)) PMID:28013294 PMID:27547915
- VPS33B: green, (biallelic; Arthrogryposis, renal dysfunction, and cholestasis 1, MIM#	208085) PMID:16896922
- VPS35 (VPS35 retromer complex component): green, (monoallelic; Parkinson disease 17, MIM# 614203) PMID:21763482 PMID:21763483; (monoallelic; {Parkinson disease 17} MIM#614203; Cognitive decline)
- VPS37A: amber, (biallelic; Spastic paraplegia 53, autosomal recessive, MIM# 614898, AR) PMID:22717650 | red, (biallelic; Spastic paraplegia 53, autosomal recessive MIM#614898) PMID:22717650
- VPS41: green, (biallelic; Spinocerebellar ataxia-29 (SCAR29), MIM#619389; Progressive neurodevelopmental disorder with ataxia, hypotonia, dystonia, intellectual disability and speech del) PMID:32808683 PMID:33764426
- VPS4A: green, (monoallelic; CIMDAG syndrome MIM# 619273) PMID:33186543 PMID:33186545
- VPS50: green, (biallelic; Neurodevelopmental disorder with microcephaly, seizures, and neonatal cholestasis , MIM#619685; Neonatal cholestatic liver disease) PMID:34037727 PMID:38876772
- VPS51: green, (biallelic; Pontocerebellar hypoplasia, type 13, MIM#	618606) PMID:40565173 PMID:30624672
- VRK1: green, (biallelic; Neuronopathy, distal hereditary motor, autosomal recessive 10, MIM# 620542) PMID:31560180 PMID:32242460 | amber, (biallelic; Pontocerebellar hypoplasia type 1A, 607596) PMID:19646678 PMID:21937992; (biallelic; Adult-onset spinal muscular atrophy without pontocerebellar hypoplasia; Distal hereditary motor neuropathy) PMID:31560180 PMID:32242460
- VWA1: green, (biallelic; Hereditary motor neuropathy) PMID:33459760 PMID:33693694
- VWA3B: green, (biallelic; Spinocerebellar ataxia, autosomal recessive 22 MIM#616948) PMID:26157035
- WAC: green, (monoallelic; Desanto-Shinawi syndrome MIM#616708)
- WARS1: green, (biallelic; Neurodevelopmental disorder withmicrocephaly and speech delay, with or without brain abnormalities,MIM# 620317) | amber, (monoallelic; Neuronopathy, distal hereditary motor, type IX, MIM#617721) PMID:28369220 PMID:31321409
- WARS2: green, (biallelic; Parkinsonism-dystonia 3, childhood-onset, MIM# 619738) PMID:34890876; (biallelic; Parkinsonism-dystonia 3, childhood-onset, MIM# 619738; Neurodevelopmental disorder, mitochondrial, with abnormal movements and lactic acidosis, with or without ) PMID:29120065 PMID:31970218; (biallelic; Neurodevelopmental disorder, mitochondrial, with abnormal movements and lactic acidosis, with or without seizures, MIM#617710) PMID:31282308 PMID:28650581; (biallelic; Neurodevelopmental disorder, mitochondrial, with abnormal movements and lactic acidosis, with or without seizures, MIM#617710) PMID:29783990 PMID:28236339
- WASF1: green, (monoallelic; Neurodevelopmental disorder with absent language and variable seizures , MIM#618707) PMID:29961568 PMID:34845217
- WASHC4: red, (biallelic; Intellectual developmental disorder, autosomal recessive 43	MIM#615817)
- WASHC5: green, (monoallelic; Spastic paraplegia 8, autosomal dominant, 603563; MONDO:0011339) PMID:23455931 PMID:17160902
- WASL: red, (biallelic; Parkinson's disease, MONDO:0005180, WASL-related)
- WDFY3: red, (monoallelic; Microcephaly 18, primary, autosomal dominant  MIM#617520)
- WDPCP: red, (biallelic; ?Bardet-Biedl syndrome 15, 615992; ?Congenital heart defects, hamartomas of tongue, and polysyndactyly, 217085)
- WDR26: green, (monoallelic; Skraban-Deardorff syndrome MIM# 617616) PMID:28686853 PMID:33675273
- WDR37: green, (monoallelic; Neurooculocardiogenitourinary syndrome, MIM# 618652) PMID:31327508 PMID:31327508
- WDR45 (WD repeat domain 45): green, (x-linked; Neurodegeneration with brain iron accumulation 5, MIM#	300894) PMID:23176820; (x-linked; X-linked complex neurodevelopmental disorder MONDO:0100148) PMID:28211668; (x-linked; Beta-propeller protein-associated neurodegeneration (BPAN)); (x-linked; Neurodegeneration with brain iron accumulation 5, MIM# 300894; Rett syndrome) PMID:23176820 PMID:30842224; 3 more | amber, (x-linked; Neurodegeneration with brain iron accumulation 5, MIM# 300894) PMID:26859818 PMID:25301227
- WDR45B: green, (biallelic; Profound developmental delay, early-onset refractory epilepsy, progressive spastic quadriplegia and contractures, and brain malformations; Neurodevelopmental di) PMID:21937992 PMID:28503735; (biallelic; Neurodevelopmental disorder with spastic quadriplegia and brain abnormalities with or without seizures, MIM# 617977) PMID:21937992 PMID:28503735
- WDR47: green, (biallelic; Complex neurodevelopmental disorder MONDO:0100038, WDR47-related) PMID:39609633
- WDR48 (WD repeat domain 48): red, (biallelic; Spastic paraplegia) PMID:24482476
- WDR62: green, (biallelic; Microcephaly 2, primary, autosomal recessive, with or without cortical malformations, MIM# 604317; MONDO:0011435) PMID:21834044 PMID:20890278
- WDR73: green, (biallelic; Galloway Mowat syndrome, when patients are ambulant ataxia is a recognisednfeature; Galloway-Mowat Syndrome 1, 251300); (biallelic; Galloway-Mowat syndrome 1 MIM#251300) PMID:25466283 PMID:26123727; (biallelic; Galloway-Mowat syndrome 1, 251300)
- WDR81: green, (biallelic; Congenital hydrocephalus 3 with brain anomalies, 617967; Cerebellar ataxia, mental retardation, and dysequilibrium syndrome 2, 610185) PMID:21885617 PMID:28556411
- WDTC1: amber, (monoallelic; Neurodevelopmental disorder MONDO:0700092, WDTC1-related) PMID:41793087
- WFS1: green, (biallelic; Wolfram syndrome 1, 222300) PMID:25211237
- WNK1 (WNK lysine deficient protein kinase 1): green, (biallelic; HSAN/SFN; Neuropathy, hereditary sensory and autonomic, type II, MIM# 201300) PMID:15060842 PMID:15911806; (biallelic; Neuropathy, hereditary sensory and autonomic, type II, 201300; HSAN 2) PMID:15911806 PMID:16636245
- WNK3: green, (x-linked; Prieto syndrome, MIM# 309610) PMID:35678782
- WSB2 (WD repeat and SOCS box containing 2): green, (biallelic; Luo-Agrawal neurodevelopmental syndrome, MIM# 621552)
- WWOX: green, (biallelic; Developmental and epileptic encephalopathy 28, MIM# 616211) PMID:24456803 PMID:25411445; (biallelic; Autosomal recessive spinocerebellar ataxia 12, 6143232; Early infantile epileptic encephalopathy 28, 616211)
- XK: green, (x-linked; McLeod syndrome with or without chronic granulomatous disease (MIM#300842)) PMID:11761473; (x-linked; McLeod syndrome with or without chronic granulomatous disease MIM#300842) PMID:11761473; (x-linked; McLeod syndrome with or without chronic granulomatous disease (MIM#300842)) PMID:12899725
- XPNPEP3: red, (biallelic; Nephronophthisis-like nephropathy 1 MIM#613159) PMID:20179356 PMID:25778941
- XPR1: green, (both monoallelic and biallelic (but biallelic mutations cause a more severe disease form); Basal ganglia calcification, idiopathic, 6, MIM# 616413) PMID:25938945 PMID:27230854; (monoallelic; Basal ganglia calcification, idiopathic, 6, MIM# 616413) PMID:25938945 | amber, (monoallelic; Basal ganglia calcification, idiopathic, 6 MIM#616413)
- XRCC1: green, (biallelic; Spinocerebellar ataxia, autosomal recessive 26 MIM#617633) PMID:28002403 PMID:29472272
- XYLT1: green, (biallelic; Desbuquois dysplasia 2, MIM# 615777; Baratela-Scott syndrome) PMID:30554721 PMID:24581741
- XYLT2: green, (biallelic; Spondyloocular syndrome MIM# 605822) PMID:26027496 PMID:26987875
- YARS1: green, (monoallelic; Charcot-Marie-Tooth disease, dominant intermediate C, MIM# 608323; MONDO:0012012) PMID:16429158 PMID:24354524
- YARS2: green, (biallelic; Myopathy, lactic acidosis, and sideroblastic anemia 2 MIM#613561) PMID:28395030; (biallelic; Myopathy, lactic acidosis, and sideroblastic anaemia 2 MIM# 613561; sideroblastic anaemia) PMID:24430573 PMID:24344687
- YEATS2: red, (monoallelic; ?Epilepsy, myoclonic, familial adult, 4 MIM#615127) PMID:31539032
- YIF1B (Yip1 interacting factor homolog B, membrane trafficking protein): green, (biallelic; Kaya-Barakat-Masson syndrome, MIM# 619125; Central hypotonia) PMID:32006098; (biallelic; Kaya-Barakat-Masson syndrome, MIM# 619125; Central hypotonia) PMID:32006098 PMID:26077767
- YIPF5: green, (biallelic; Microcephaly, epilepsy, and diabetes syndrome 2 , MIM#619278) PMID:33164986
- YME1L1: amber, (biallelic; Optic atrophy 11 MIM#617302; Mitochondrial disease, MONDO:0044970, YME1L1-related) PMID:30544562 PMID:27495975
- YWHAG: green, (monoallelic; Developmental and epileptic encephalopathy 56, (MIMI#617665)) PMID:33393734 PMID:33590706
- YY1: green, (monoallelic; Gabriele-de Vries syndrome 617557)
- YY1AP1: green, (biallelic; Grange syndrome, 602531)
- ZBTB18: green, (monoallelic; Mental retardation, autosomal dominant 22, MIM# 612337) PMID:29573576
- ZBTB20: green, (monoallelic; Primrose syndrome, MIM# 259050) PMID:32734340 PMID:25017102
- ZBTB47: green, (monoallelic; Neurodevelopmental disorder (MONDO#0700092), ZBTB47-related) PMID:37743782
- ZDHHC15: red, (x-linked; Intellectual disability, X-linked 91, 300577) PMID:34345675 PMID:15915161
- ZDHHC9: green, (x-linked; Mental retardation, X-linked syndromic, Raymond type, MIM#300799) PMID:26000327
- ZEB2: green, (monoallelic; Mowat-Wilson syndrome, MIM# 235730; MONDO:0009341) PMID:29300384 PMID:27831545
- ZFHX2: red, (monoallelic; congenital insensitivity to pain syndrome, Marsili type MONDO:0958106) PMID:29253101
- ZFHX3: green, (biallelic; {Epilepsy, idiopathic generalized, susceptibility to}, MIM#621500) PMID:38508705
- ZFR (zinc finger RNA binding protein): red, (biallelic; Complicated hereditary spastic paraplegia) PMID:24482476
- ZFYVE26: green, (biallelic; Disorders of autophagy; hereditary spastic paraplegia 15 MONDO:0010044) PMID:36029068 PMID:34130600; (biallelic; Spastic paraplegia 15, autosomal recessive, MIM# 270700) PMID:19084844; (biallelic; Spastic paraplegia 15, autosomal recessive, MIM#	270700); (biallelic; Spastic paraplegia 15 MIM#270700) PMID:17661097 PMID:19438933; 1 more | amber, (biallelic; Autosomal recessive spastic paraplegia 15, 270700) PMID:24367272 PMID:18394578
- ZFYVE27: red, (monoallelic; Spastic paraplegia 33, autosomal dominant, MIM#610244) PMID:29980238 PMID:18606302
- ZIC2: red, (monoallelic; Holoprosencephaly 5 MIM#609637)
- ZMIZ1: amber, (monoallelic; Neurodevelopmental disorder with dysmorphic facies and distal skeletal anomalies MIM#618659)
- ZMYND11: green, (monoallelic; Mental retardation, autosomal dominant 30 MIM# 616083) PMID:32097528 PMID:34216016
- ZMYND8: green, (monoallelic; Neurodevelopmental disorder, MONDO:0700092, ZMYND8-related; Delayed speech and language development) PMID:35916866 PMID:32530565
- ZNF142: green, (biallelic; Neurodevelopmental disorder with impaired speech and hyperkinetic movements, MIM#618425) PMID:31036918
- ZNF319: red, (biallelic; Leukodystrophy, MONDO:0019046, ZNF319-related) PMID:40820230
- ZNF335: green, (biallelic; Microcephaly 10, primary, autosomal recessive (MIM#615095)) PMID:23178126 PMID:27540107
- ZNF423: red, (biallelic; Nephronophthisis 14)
- ZNF526: green, (biallelic; Dentici-Novelli neurodevelopmental syndrome, MIM# 619877) PMID:21937992 PMID:25558065
- ZNF592: red, (biallelic; Spinocerebellar ataxia, autosomal recessive 5; Galloway-Mowat Syndrome 1, 251300) PMID:20531441 PMID:26123727
- ZNHIT3: green, (biallelic; PEHO syndrome, MIM# 260565) PMID:28335020 PMID:28335020
- ZSWIM6: green, (monoallelic; Acromelic frontonasal dysostosis MIM#603671; Neurodevelopmental disorder with movement abnormalities, abnormal gait, and autistic features MIM#617865) PMID:33958584
